# ONECUT1 (one cut homeobox 1)

Organism: Homo sapiens
Source: ChEA3 tissue library, lymphatic
Content: genes co-expressed with the factor in samples of this tissue

Co-expressed genes (300):
CYP21A2, PRODH, IGFBP1, UNC93A, MASP2, CAMK2N2, SLC13A2, AC007325.2, FN3K, PCSK9, DUSP9, FGF21, CKMT1B, BCL2L10, APOC2, TLE6, CRYAA, MOS, GOLT1A, UROC1, SLC22A17, CH507-152C13.3, ERICH5, AGXT, PAX2,
PRAMEF33, SLC22A31, CYP19A1, KRT87P, BPIFA2, PRAMEF4, SLC26A3, RHOD, CTH, RP11-350E12.4, AVPI1, PLPPR1, IL25, CEBPA, NECAB2, TESC, GLS2, PRAMEF10, ITIH3, STARD10, CES1P1, OGDHL, ITLN2, TRIM50, DUSP23,
FXYD2, PCBD1, CLCNKA, SLC2A9, CPN2, RIPPLY1, BX842568.1, CTB-50L17.14, ACNATP, GHRH, CYP11A1, CYP2B6, PLIN5, CHI3L1, SLC12A1, NAT8, LCN12, SLC13A3, SDSL, SLC67A1-AS, CREB3L3, KRTAP5-6, C3P1, BANF2, EFNA2,
GOT1, SLC15A5, DHODH, TRMT112P4, A1BG, CRIP3, GLDN, RP1-81D8.4, BAAT, GJB1, SLC38A3, CFHR2, EFNA1, FAM20A, CYP4F3, FAHD2A, TMEM176A, CIMIP2C, TMEM92, CKMT1A, NRTN, C8G, HDHD3, ORM2, CH507-42P11.2,
GPT, SLC43A1, ASS1, IL20, PRAP1, CFAP90, PLA2G2A, CBLN1, RP11-248B24.5, AMDHD1, APOA2, C4BPB, FA2H, FBXO27, RIDA, FBP1, MAT1A, CD14, REEP6, RGN, MST1L, ASPG, CYP3A7, APOC1, CYP2A6,
SLC13A5, HSPB6, C4B_2, TCEA3, INSIG1, SLC38A8, CES1, HGD, ALDH1L1, RP5-966M1.6, ABCC6P1, ASL, SDS, MFSD2A, VAX2, PGLYRP2, PCK1, UPP2, APOC3, LRG1, MBL2, PPARGC1A, GPX3, CPN1, RP11-166N6.1,
AC005077.14, APOA5, PXMP2, DNM1, TRIM31, WDR13, NR1H4, CATIP, ANGPTL8, DGCR6, TCEA2, ACMSD, TMEM278, SERPINF2, SAA2, LDHD, TBC1D3, USP35, CHAD, UGT3A1, ITIH4, MVK, RP11-302F12.1, ACSF2, ZNF511-PRAP1,
MRPL42P4, ATP2B2, IL17D, GREM2, MST1, AC007326.9, HPR, HKDC1, OR10J6P, ASPHD1, VWA1, HAL, ORM1, SLC27A5, SIK1, C8B, CYP4F2, LEAP2, SERPINA6, MAMDC4, DACT2, RAB40B, SLC33A2, HOGA1, FNDC4,
SAA1, AMBP, RP11-405A12.1, SLC27A2, MTARC2, SULT4A1, ECHDC2, TTPA, NAGS, KLHDC7A, MRPL41, CHRD, APOC4, F12, QDPR, GLYCTK, CHCHD10, RTL4, PCSK1, CPLX1, GCGR, KLHL25, GUCA2B, APOC4-APOC2, SCTR,
VN1R48P, CES5A, SALL1, MTND5P18, AGPAT2, ACY1, C4B, RPSAP70, SDC1, NOX1, WI2-2373I1.1, GCKR, GCSH, CFHR4, XXBAC-B444P24.10, C5AR2, MUC13, ACSM2A, CCT8P1, SHROOM1, TAT, POR, APMAP, ALDH8A1, ASS1P7,
LBP, SERINC2, SYT7, ASS1P9, FAM167B, PC, RP11-336N8.2, FUOM, HJV, RAB5IF, DUSP13B, CNTFR, SLC22A12, SLC22A11, GS1-21A4.2, HPX, RTKN, CFB, CLRN3, ALDOB, C8A, MCRIP2, EPS8L2, SORCS2, RBP5,
CDIPT, MPST, SS18L1, C4BPA, SLC27A4, RP11-255M6.1, SLC16A14, HGFAC, TYMP, CAMSAP3, CHRDL2, MAGIX, PTGDS, CYP4F11, ZNF579, CPTP, SERPINA10, APCS, SLC51A, SLC17A9, HSD11B1, FGGY, RP11-959F10.6, ARSLP1, FBXO17
